# ZNF562 (zinc finger protein 562)

Organism: Homo sapiens
Source: ChEA3 tissue library, upper GI
Content: genes co-expressed with the factor in samples of this tissue

Co-expressed genes (300):
INTU, KYNU, SMAD2, NOPCHAP1, FBXO15, SZT2, PEAK1, MIPOL1, CFAP69, FAM241A, CFAP54, ADAM32, KIAA1328, TBC1D8B, RPAP2, ZC3H11D, TOGARAM2, SOD2, ZNF37BP, FCRL5, ATXN3, SFT2D2, DDHD1, C2CD3, TMEM45A,
SGK3, MCF2L2, CFLAR, WDPCP, TTC7B, FRK, CLN5, IGHVII-30-43, FAM228B, HLA-DQA1, FSIP2, CCDC144BP, GNRHR2, ZNF37A, TFPI, SPTLC3, KLRD1, SPATA6L, TMEM212, TRAPPC3L, ZNF121, REL, ANKRD20A8P, KPNA5, ACSM2A,
ALPK1, BLOC1S6, SHISA9, CCDC122, ABCA9, ZNF480, NEDD4, ADAMTSL3, RP11-749H20.3, ATP9B, ASTN2, AGMAT, PARP15, PCDHA4, PDE12, ZNF506, MPV17L, CCDC144A, CYSLTR1, L2HGDH, LCLAT1, CYP46A1, ATP6V0A2, RP11-536C10.3, CFAP251,
XRCC2, SULT1B1, PUS7L, USP33, ZNF556, SRD5A1, SLC4A8, ZNF471, RP11-153M7.3, PTGIR, CDKL5, ODF2L, MORC4, MTRFR, HNRNPA1P54, SLC9A4, XAF1, PGBD2, GBP4, LPIN1, CYB5R4, SYTL2, CCL5, FAM221A, RP11-313J2.1,
MAB21L3, GYG2P1, TRIM69, KCNV1, SCD5, ABCC9, RP11-124L9.2, SLC35E3, CCDC125, ANKRD36BP2, ASB3, HOOK3, POC1B, SAG, ORC4, OPHN1, NFX1, TCAF2, GRAMD4P3, AC009299.4, VPS13B, FTO, TPRXL, RPS6KA5, RPS4XP5,
HTN3, NXPE3, SPPL2A, MX2, MYLK3, LRRK1, ZNF445, ATM, AP000769.1, MMS22L, ZKSCAN3, INTS6, AC073333.1, RILPL2, HELB, ERVW-1, FAM111B, C4orf36, ACBD7, BTBD1, FBXL18, ZNF280D, SCAND2P, TPH2, SLC16A7,
DNAJC10, CACNA1A, GSDMB, RPL7P41, CSF2RA, AP002962.1, METTL2B, CCDC169, PKD1L2, CLASP1, C4BPB, ZBTB37, CHST12, GLIPR1L2, C1GALT1P1, SSH1, GALNTL5, HERC2P8, ORC6, ITGAX, TMTC3, ARHGEF12, ZNF397, HTN1, GPR82,
KRT18P35, HERC2P5, KLHL7, RP11-286N22.8, REXO1L1P, ADAMTS4, ABCA6, AC004813.1, SPINK9, PSG6, CNTNAP3B, SPP2, MACC1, GOLGA8G, ZNF493, AC131056.6, PGBD4, TTC39B, ARHGAP22, RASEF, RP11-192C21.3, RP1-76C18.1, IKZF3, RP3-428A13.1, ORAI2,
DDX6, ADGRV1, ARHGAP28, MS4A4E, CT45A8, MAST4, GPR137C, GOLGA8EP, FBXO48, CYP3A5, GABPB2, BRWD1, ATP10B, PHC3, RP11-526A4.1, NAV3, MOSPD2, CYB5R5, DPPA4, OR13C5, TAF8, MTO1, TOR1AIP2, RPL32P3, RP11-574M7.1,
KCNE4, PSMB9, IFI44L, RP11-111M22.2, ACOT11, VSTM1, MDM4, LINC02898, RP11-580J4.1, GABRA6, CTD-2062F14.2, ABRAXAS1, PLA2R1, CFAP74, RILPL1, KCNJ3, AC005255.6, GPS2P2, ZNG1A, EXPH5, FCAR, USP15, LPAL2, LRCH3, ZNF774,
RDH13, ASB4, OR4A49P, KARS1P3, AGO3, ACTR3C, RPL21P67, RP11-274M17.1, CACNB4, AP1M1, ARHGAP15, SIDT1, CARD8, APOL6, ZBTB8B, MSANTD2P1, RP5-1000K24.2, CPT1C, MYO15A, SCLY, USP32P1, COL8A1, NPM1P40, DPY19L3, CNR2,
DNTTIP2, TCTN1, KCNJ15, POF1B, EPB41L4A, ZNF880, LTO1P1, RP11-769N22.2, TMPRSS11GP, CCR4, PTPRC, SAGE1, CLN3, AC008810.1, AL135745.1, RP4-744I24.4, CYP4F9P, N4BP2L2, ZBTB8A, AL023875.1, ACOT12, ZAN, EFCAB8, SCIN, PABPC1P2
